Organism: Homo sapiens
Source: Harmonizome dataset Rummagene Transcription Factor Associations 2026
Set type: transcription factor
Association: gene-transcription factor associations from automated text-mining of biomedical literature
Measurement: association by text-mining

Genes (14):
SOX17, GATA4, MIXL1, MEF2C, TBXT, TNNT2, EOMES, ISL1, NKX6-1, FOXA2, CXCR4, PDX1, GATA6, GAPDH

Set: PMC12790727-mmc5.pdf-103-SOX2_SOX2
Study: PMC12790727
